# tricuspid valve development

Organism: Homo sapiens
Source: miEAA, miRPathDB GO Biological process mature

microRNAs (3):
- hsa-miR-582-5p
- hsa-miR-101-3p
- hsa-miR-130a-3p
